metabolism
Homo sapiens, SynGO

GO term: SYNGO:metabolism

Annotated genes (5):
- SLC16A3 (solute carrier family 16 member 3): PMID 11291733 (intacttissue, em, antibody); PMID 11101640 (nonneuron, optical, none)
- ABHD17B (abhydrolase domain containing 17B, depalmitoylase): PMID 27307232 (cultneuron, confocal, wb, rnai, overexpression)
- SLC6A8 (solute carrier family 6 member 8): PMID 20731764 (cultneuron, radioisotope, tmmtransport, antagonist)
- SLC6A17 (solute carrier family 6 member 17): PMID 19147495 (nonneuron, wffluo, knockout, overexpression, antibody)
- SLC6A7 (solute carrier family 6 member 7): PMID 7651355 (nonneuron, radioimmunoassay, overexpression, antagonist); PMID 6286882 (intacttissue, radioimmunoassay, none)
